Set: GOBP_HOMOTYPIC_CELL_CELL_ADHESION
Species: Homo sapiens
Database: MSigDB 2026.2.Hs, GO biological process
Description: homotypic cell-cell adhesion
Exact source: GO:0034109

Members (92):
ACTB, ACTG1, ADAMTS18, ADGRG1, ALOX12, ANK3, BLOC1S4, C1QTNF1, CCL5, CD9, CD99, CDHR2, CDHR5, CEACAM1, CEACAM5, CELA2A, CELA2B, CLIC1, CSRP1, CTNNA3, CTNNB1, CTSG, CXADR, DSC2, DSG2,
DSP, EMILIN2, ENTPD1, F11R, FERMT3, FGA, FGB, FGG, FIBP, FLNA, GATA1, GNAS, GP6, HBB, HSPB1, HTR2A, IL6, IL6R, IL6ST, ILK, ITGB3, JAK1, JAK2, JUP, LYN,
MAP2K1, MEGF10, MEGF11, METAP1, MFSD2B, MIP, MMRN1, MYL12A, MYL9, P2RY12, PDGFRA, PDPN, PEAR1, PIK3CB, PIK3CG, PKP2, PLAUR, PLEK, PLPP3, PPIA, PRKCA, PRKCD, PRKCQ, PRKG1, RAP2B,
SERPINE2, SH2B3, SLC6A4, STXBP1, STXBP3, SYK, TJP2, TLN1, TMX1, TNFSF11, TUBB1, TYRO3, UBASH3B, VCL, VPS33B, XG, ZNF703
